Aspergillus japonicus: curated Gene Ontology annotations
Source: UniProt-GOA
Evidence codes: ISS sequence or structural similarity

superoxide dismutase activity (molecular function, GO:0004784)
- sodC (Superoxide dismutase [Cu-Zn]): enables, ISS

cytoplasm (cellular component, GO:0005737)
- sodC: located in, ISS
